familial adult myoclonic epilepsy 6
Rattus norvegicus, Alliance of Genome Resources disease annotations

A familial adult myoclonic epilepsy that has material basis in a heterozygous 5-bp repeat expansion in the TNRC6A gene on chromosome 16p12.1.

Identifier: DOID:0111696
Synonyms: BAFME6; benign adult familial myoclonic epilepsy 6; FAME6; familial cortical myoclonic tremor and epilepsy 6; familial cortical myoclonic tremor with epilepsy 6; FCMTE6
Parent terms: is a autosomal dominant disease; is a familial adult myoclonic epilepsy
Evidence codes: IEA electronic annotation

Associated genes (1):
- Tnrc6a (trinucleotide repeat containing adaptor 6A): implicated via orthology, IEA based on TNRC6A (Hsa)
